# leucine-tRNA ligase activity

Organism: Saccharomyces cerevisiae S288C
Source: Gene Ontology annotations
Aspect: molecular function
Evidence codes: IBA biological aspect of ancestor; IDA direct assay; IEA electronic annotation

Catalysis of the reaction: leucine + ATP + tRNA(Leu) = AMP + diphosphate + 2 H+ + Leu-tRNA(Leu).

Genes annotated directly (2):
- CDC60 (leucine--tRNA ligase CDC60): enables, IDA PMID:9742237; IEA; IBA
- NAM2 (leucine--tRNA ligase NAM2): enables, IDA PMID:1990003; IEA; IBA

Identifier: GO:0004823
Synonyms: leucyl-tRNA synthetase activity
Parent terms: is a aminoacyl-tRNA ligase activity
